# melanocyte proliferation

Organism: Homo sapiens
Source: Gene Ontology annotations
Aspect: biological process
Evidence codes: IDA direct assay; IEA electronic annotation; IMP mutant phenotype; ISS sequence or structural similarity

The multiplication or reproduction of melanocytes, resulting in the expansion of a cell population. A melanocyte is a pigment cell derived from the neural crest. It contains melanin-filled pigment granules, which give a brown to black appearance.

Genes annotated directly (5):
- OR51E2 (olfactory receptor family 51 subfamily E member 2): involved in, IMP PMID:27226631
- CLEC12B (C-type lectin domain family 12 member B): involved in, IDA PMID:34310951
- FAP (fibroblast activation protein alpha): involved in, ISS; IEA
- TBX2 (T-box transcription factor 2): involved in, IEA
- WNT5A (Wnt family member 5A): involved in, IEA

Identifier: GO:0097325
Parent terms: is a epithelial cell proliferation
